Organism: Mus musculus
Source: Gene Ontology annotations
Aspect: cellular component
Evidence codes: IBA biological aspect of ancestor; IEA electronic annotation; ISO sequence orthology; ISS sequence or structural similarity

Genes annotated directly (8):
- Opa1: located in, ISS; IEA; ISO
- Atpsckmt (ATP synthase C subunit lysine N-methyltransferase): located in, ISS; IEA; ISO
- Slc8b1 (solute carrier family 8 (sodium/lithium/calcium exchanger), member B1): located in, ISO; IEA; ISS PMID:20018762
- Hspd1 (heat shock protein 1 (chaperonin)): located in, ISO; IEA
- Star (steroidogenic acute regulatory protein): located in, ISO; IEA
- Cox6b2 (cytochrome c oxidase subunit 6B2): is active in, IBA | located in, IEA; ISO PMID:12874793
- Tmem70 (transmembrane protein 70): located in, IEA; ISO
- Ptpn1 (protein tyrosine phosphatase, non-receptor type 1): located in, ISO | part of, IEA

Genes annotated directly: located in, ISO (8):
Cibar1, Hsd3b1, Bcl2, Cyp11a1, Akap1, Bdnf, Lyn, Fdx1

GO term: mitochondrial crista
Any of the inward folds of the mitochondrial inner membrane. Their number, extent, and shape differ in mitochondria from different tissues and organisms. They appear to be devices for increasing the surface area of the mitochondrial inner membrane, where the enzymes of electron transport and oxidative phosphorylation are found. Their shape can vary with the respiratory state of the mitochondria.
Identifier: GO:0030061
Synonyms: mitochondrial cristae
Parent terms: is a cellular anatomical structure; part of mitochondrial inner membrane
